NR5A2
Homo sapiens, miEAA, miRTarBase mature

microRNAs (9):
hsa-miR-570-3p, hsa-miR-1-3p, hsa-miR-548ap-3p, hsa-miR-139-5p, hsa-miR-653-5p, hsa-miR-27b-3p, hsa-miR-548aa, hsa-miR-548t-3p, hsa-miR-376c-3p
